# abnormality of the middle phalanges of the toes

Organism: Homo sapiens
Source: Harmonizome dataset HPO Gene-Disease Associations
Set type: phenotype
Association: gene-phenotype associations by mapping disease genes to disease phenotypes
Measurement: association by data aggregation

Genes (11):
- BMP2 (bone morphogenetic protein 2)
- BMPR1B (bone morphogenetic protein receptor type 1B)
- FGFR1 (fibroblast growth factor receptor 1)
- FGFR2 (fibroblast growth factor receptor 2)
- FGFR3 (fibroblast growth factor receptor 3)
- GDF5 (growth differentiation factor 5)
- HOXD13 (homeobox D13)
- IHH (Indian hedgehog signaling molecule)
- NOG (noggin)
- RAB23 (RAB23, member RAS oncogene family)
- TRPV4 (transient receptor potential cation channel subfamily V member 4)

Link: http://compbio.charite.de/hpoweb/showterm?id=HP:0010183
